Organism: Homo sapiens
Source: GTRD 20.06 (part 2 of 3)
Method: at least one ChIP-seq meta-cluster of the factor in the promoter, -1000 to +100 bp from the transcription start site

Bound genes, continued:
DUSP18, LRIG2-DT, LRWD1, ENSG00000280326, C11orf98, KHDC4, FAM20B, ENSG00000232903, ENSG00000258511, USP38, BCL10, NUDC, ENSG00000246250, NDUFV2-AS1, ENSG00000244560, SORT1, HMGB2, BCS1L, CCDC39-AS1, ZNF800, ENSG00000163156, KHDRBS3, HTR7P1, HTRA2, MRFAP1,
AL163953.1, IGLV6-57, ENSG00000266036, SUOX, MLST8, ENSG00000264920, AL121612.1, LY6K, CRYGN, AKAP10, NABP2, CCS, MAP3K7, NUDT22, VKORC1, AP003096.1, CAGE1, ENSG00000254687, ENSG00000278678, ALDH1A3-AS1, SYNE2, ENSG00000251001, FAM193B, RN7SL794P, IDH1,
RAB30, SPRR1B, TCAF1, FAM47E, ADAR, RADIL, MDC1, OTULIN, KLF4, TOMM22, TNNC2, LHX9, DAPK3, IFRD1, DUSP10, RIBC1, CTSC, ANKRD33BP1, PCAT18, NCBP2, MS4A13, PRDX4, AL121761.1, PSMD14, AL135905.1,
AKAP19, TOMM70, U2SURP-AS1, CCDC127, LUC7L2, CHMP4A, DCAF5, BLOC1S5, OXLD1, ENSG00000250519, MIPEPP3, LOC101927661, AAAS, BRWD1, PAM16, FBXO15, ADARB1, AUH, GNAQ, MSANTD2, ITFG2-AS1, SEPTIN7P6, TBC1D19, ZNF790, GPR155,
SWSAP1, SF3A3, PDCD6, NIBAN2, LETM1, TTC4, LMBR1, ABCA15P, RANBP10, TENT2, MAN2A2, VPS72, TRMU, SPSB3, ZBED8L, ZNF740, ATF7, MLPH, FITM2, SDHAF2, SLC49A4, ENSG00000258571, SLC4A1AP, RBFOX2, ACOT2,
GSTM2, NDUFS1, CRADD, HARBI1, RINL, IGSF11, CYP2U1, NAGPA, ADORA2A, SAP30BP, SOX13, ALDOA, MRPL41, TSPYL2, NUP58, WDR5B, AL359878.1, MUTYH, ATAD1, NDUFA11, UBE2H, GAS5, TXNL4A, ZNF529, RAB17-DT,
MAP3K13, CADM4, TRIM41, ENSG00000280300, SNTG2, MDM2, DIAPH1-AS1, MMEL1, SPPL3, ZNF419, EFNA4-EFNA3, MRPS15, THEM4, TOP6BL, EML5, PMS2CL, LINC02213, WIPI1, PSME2, ITGB1-DT, NSD1, STXBP5, NR2C2, PALM2AKAP2, TENM4,
RPL32P3, SMG1P1, SLC35B1, KAT5, ENSG00000270342, ENSG00000215156, RUSF1, WARS1, TDG, LZTR1, TBP, GPR37L1, LOC100420423, DNMT1, SNRPE, ENSG00000225513, ARMC8, TNS3, MRPL40, LOC100422528, UGT3A2, B9D1, KPNA2, FAM187A, MORN2,
DISC1, SCAF11, PLD1, ENSG00000215067, ENSG00000265316, AL161756.1, ENSG00000226230, SKA2, ENSG00000224157, THOC7, PTCD1, HSDL1, RPL7L1, SRC, TBC1D23, SLC27A6, NIP7, SLC46A1, VIPAS39, LAIR1, RNF212, C5AR1, TTLL9, LOC124903031, ENSG00000272931,
LRRC59, GALNT1, TRDMT1, DDIT4, JAGN1, PREP, MEGF8, FREM3, ENSG00000258531, MKRN2, COA6, TPT1, AC090607.5, LINC02343, IQGAP1, SOX2-OT, VANGL1, ACSM3, AL031056.1, N4BP2L1, ACTR3, ST3GAL1, LINC02569, ATP5MC2, MIR3155A,
MAFK, TCOF1, XNDC1N, LZTS2, ACIN1, C8orf76, SRP14-DT, ENSG00000254860, P4HA3-AS1, FBH1, EIF3K, CCDC86, SLC25A40, CDC40, PSMG4, ATG7, ERBB2, WDR11-DT, KCNJ4, SBNO1, HCFC1R1, ALDH1A2, RNU6ATAC32P, ARHGEF2, RRM2B,
DNAAF8, RNF217-AS1, GPAM, ENSG00000225506, SMIM19, SSR4P1, G3BP2, GMPPB, TUBB3, ENSG00000235042, ATP5MG, AGGF1, PLEKHA4, C22orf46P, ENSG00000277782, ATP5MJ, TRAV12-2, AC007879.3, PROSER1, SIRT3, MTMR12, LINC02166, LINC01036, MRPS34, TRNT1,
MAP3K3, AVPR1A, SUGT1, LRRK1, AC122688.2, GAD1, ZNF584, RNU7-128P, PIK3C3, CTBP1-DT, GFOD1, MTRR, H3P19, MTX2, SLBP, PCMTD2, NECAP2, LOC100421308, FMNL3, PSRC1, HDAC11-AS1, MGAT2, HNRNPUL2, TPH2, DSCR4,
WDR45B, SEMA4D, POC5, PCIF1, FAM86FP, MIR6818, NPTXR, EPN2, ENSG00000227014, VHL, ENSG00000186493, PPP2R2B, NUP133, LOC124904965, LY6G5C, ENSG00000259577, HDHD5, HSF1, EPRS1, ITPRID1, RNVU1-19, ENSG00000272617, ENSG00000268560, HEATR6, HSPA1B,
LTBR, MEX3C, ENSG00000250174, RBM25, ELAC2, KRT7, NEUROD1, PDXDC2P-NPIPB14P, ENSG00000245694, NXF1, FXYD6-AS1, CCL2, PIGF, QSOX1, KMT5A, MT-TF, RCE1, MACROD2, SNTB1, LOC105372295, KARS1, NUMBL, USPL1, SOX6, APH1A,
TEN1-CDK3, THBS2, ENSG00000230216, NFE2L1-DT, N4BP2L2, ENSG00000247199, GRHPR, LRRC52, MRPL30, DCTN3, INCENP, SEC16A, HDAC1, COL27A1, HIPK1-AS1, CDC25B, ENSG00000232185, S100PBP, EME2, CAB39P1, AP3B1, RPS20, AL022724.2, ARSB, FEN1,
ENSG00000263307, PROB1, LOC107984643, NAV3, PIWIL2, FADS2, ENSG00000271240, ZNF235, SNHG4, LRRC8D, PCLAF, FEM1B, CEP290, METTL6, AC009126.1, MTHFD2L, AL034428.1, MRPS11, CNPY2, TRAJ17, PARL, ATP5MK, HSPE1, NCBP2AS2, GFPT2,
KLLN, USP2, ZNF510, ERG28, FRY, ENSG00000239523, DNAI7, HIF3A, RETREG3, SAMD8, ZNF684, EIF3M, C5orf63, RPL6, ZNRF1, ENSG00000235790, METTL1, DNAAF4-CCPG1, ENSG00000261348, MIR5696, TAF7, AL161772.1, CSTF3-DT, ALG3, TMEM11-DT,
RASSF9, CLEC4OP, MIR3195, AC026458.2, ENSG00000239614, RNF216P1, ENSG00000272407, RPL9, TIMM29, FOXN2, DNAJC27-AS1, ENSG00000231084, ZNF566-AS1, UTP25, MAPDA, AC055716.3, MTHFD1, SNORD95, ZNF697, PTGFRN, AC012358.3, ERCC3, PEMT, ENSG00000265313, BLOC1S2,
DRC4, ENSG00000271040, AC067930.1, OSER1, ZNF692-DT, FAM180A, RNA5SP146, ARHGAP45, NELFA, RARS1, ATL2, TUT1, KDM4C, FTLP12, INO80C, MAP3K9, ZNF529-AS1, IKZF4, TBK1, ENSG00000279703, ADAMTS7P3, SH2B1, ZNF75D, RASSF4, RNU4-15P,
ADAM15, NSFL1C, HAUS4, GART, SNHG7, MRPS35P2, PISD, ZNF84-DT, AC090286.1, HMGN1, PCBD1, FBXO9, ENSG00000249819, PRPF40B, MYNN, RAB19, IPO11, DECR1, ADCY9, PFDN2, STK11IP, NPL, SNX1, FZD4, TRIM46,
RAB11FIP3, TAP1, ATF5, YWHAE, ABCA13, HTR5A, SLC7A8, METTL25, BAZ1A-AS1, WDPCP, EXD2, BCAP29, NAAA, UMPS, ATXN7L3B, LAMTOR5, PPP1R37, GARS1, BSNDP4, LINC02631, TTC23-AS1, AL096803.4, INIP, ANGEL1, NOM1,
MAP3K11, DPY30, HIRA, ENSG00000261333, TOMM40, THRB, C1orf105, SUDS3, LOC105371062, MPHOSPH9, KCNK5, CPB1, ATP2C2, CAMKK2, C12orf76, PGLYRP2, FBXL8, ARHGAP24, TSEN2, ENSG00000279393, ARPC1A, ENSG00000152926, TRAPPC12, ENSG00000261717, FGF12-AS1,
CMPK2, SLAMF1, AL050403.2, ANKRD26, ARRDC1, ENSG00000229917, ZNHIT2, F3, ENSG00000251569, AC073050.1, KBTBD6, PGBD2, PPIG, TMPPE, TDRKH-AS1, STMN3, AC068831.6, DNAJC19, ZNF775, ENSG00000231920, SMPDL3B, SEMA6A, ENSG00000254692, MAP7, RIC3-DT,
ARHGEF12, AL391069.3, LOC107983981, YKT6, INSIG1, CDNF, ALAD, PIK3AP1, SF3A1, VBP1, ZNF185, UBD, MTMR14, GRHL2, DTWD1, AC108134.2, PPP1R7, TMED7, DENND1B, SLC38A4-AS1, SDHAP1, POLR1F, EXTL2, RNF217, MLH1,
LOC107986277, ZNF862, RNFT1, ENSG00000217372, ENSG00000261459, ENSG00000226693, CERT1, TSPAN12, NOX5, SRRT, EEF1DP5, MBTPS2, PSMB5, BRIP1, ENSG00000116957, RBM10, KCTD5, SNX4, B4GAT1-DT, NUMA1, POLE3, ENSG00000236420, ZC3H15, ELMO2, P2RY1,
PGAP4, NOSTRIN, SF3B2, NOP10, MT-TC, LYPLA1, WASHC3, ZNF860, APH1B, EVPL, HYCC2, ENSG00000227141, ZNF761, FAM184A, VTRNA1-1, AC245014.3, IKBKB, TRIM52, RPS2P57, ENSG00000213228, CERS3, ENSG00000259066, ENSG00000270200, AL353708.1, NAV2-AS5,
MARF1, SLC35A3, AIG1, FAM174B, EFCAB14, DALRD3, GSTK1, NFAT5, CAPN8, KEAP1, FAM228A, GPER1, CAMKK1, DENND2B, ENSG00000253633, ZMYM2, DNAH2, MIR3153, SEMA6C, CFLAR-AS1, PIK3CB, EPC1-AS1, FAM178B, RPL12, TEAD4,
FAM110C, THAP12, ZNF714, ZNF747-DT, FAM66C, FANCD2, DHRS4, NIFK, TBCC, PROCR, ECE2, SYNJ2BP, NSUN4, SNX7, LRP3, FAM221A, IDH1-AS1, SAMD14, ZDBF2, CSRP2, PCGF6, ENSG00000234494, PTH2R, ACSF2, CNOT6,
RN7SL22P, ENSG00000283411, LINC02880, LOC102723324, RBSN, MIR4664, PNPLA4, HIP1R, ARHGEF37, MYH9, SCUBE2, LINC00365, ENSG00000227038, PRKCI, LOC100652758, RPL11, CSK, H2AC12, PRORP, MTPAP, TNPO1, UNC93B1, ZDHHC12, MRPL12, DCTN4,
SMG7-AS1, B4GAT1, BMPER, GSAP, SGK3, RUBCN, E2F2, XPNPEP1, HS3ST5, COQ7, CCDC47, ENSG00000244541, GPR6, MT-ND6, TENT5A, IFT20, FKTN, RAD52, KIF18A, PITPNM3, AL359711.2, AC134682.1, MBP, AC003681.1, ENSG00000247317,
ZNF292, FRG1, B4GALNT2, CCDC14, TMEM138, NCR3LG1, TMEM106A, ATP6V1C1, SQSTM1, AL450992.1, SULT1A1, AC022509.4, EHD2, AF129408.1, ENSG00000267422, ENSG00000231550, ENSG00000260018, AL133551.1, NDUFA5, HMGB1P30, ACOXL, IFT70B, DPM2, DNAAF4, SP5,
FAM194C, RPL26L1-AS1, ERVK3-1, CYCS, TMEM39A, HAS2-AS1, NOSIP, RBBP9, FZD5, CCDC181, STXBP1, PCCB, HAS2, AC092720.1, EXD3, PHF23, EFCAB7, DNAJB12, SCAPER, SOCS7, CWC25, PRICKLE2, PRUNE2, SKIC2, AC019294.3,
SLC25A24, ENSG00000226199, HSPA1L, RASGEF1B, ENSG00000260657, EDEM1, FAM135B, LOC100131496, CABIN1, MDH2, ENSG00000276302, PPM1H, LPCAT4, FUNDC2, TOP2B, NUP210, CCAR2, CREBBP, CHST13, BTBD19, KPNB1-DT, ENSG00000187534, AC127521.1, PRRG2, CRBN,
AFF1, MRNIP, MRPL16, MET, NRTN, MIR4638, NIPSNAP3A, HSP90B2P, CDKL3, AL031772.1, HEXA-AS1, TUBA1B, TLL2, TLE5, SLC25A45, DAP, NEMF, PCDH8, EOLA2, LINC02181, MIR8077, DSE, SPINT2, VCPKMT, CHD2,
ASCC2, AL662844.3, AL138831.1, ENSG00000257808, KLHL18, SSRP1, ATOSA, TOR1A, MIR193BHG, DANT2, RNLS, ENSG00000232605, RBM15, RNF25, RNU6-1212P, ZNF627, DDX56, NEDD4, AL389889.1, TUSC1, ATP6V1B2, OSER1-DT, ERN1, SUCO, ENSG00000258077,
BNIP1, TRIM27, FAM120A, LINC01465, ETFB, RAB21, IDI1, OLA1, TRBV5-7, TNS2-AS1, GPR37, TRIM25, RNF144B, ENSG00000229530, DPM3, ENSG00000229539, RPL15, TTPAL, FASTKD5, ZNF569, ZNF391, SPTSSB, ZNF816, ZNF875, CALB1,
MAD1L1, KICS2, PNISR, FYTTD1, MRPS30-DT, CD58, LINC03009, XPOT, SACM1L, TAF1, OXCT1, EWSAT1, GDPGP1, AC022034.4, SAXO4, ZNF432, FLJ33534, USE1, AC144836.1, ZNF438, SYN3, PGAM1P13, TIPE3, EPN3, LINC00467,
ANKS3, ASH1L, DLGAP4, UBE2Q2P1, NSUN5, AC022007.1, AP001432.1, ENSG00000224543, MT1F, CRACD, PTPRE, TMEM33, ANP32E, VPS25, POLN, FRS2, CHSY1, KRTAP12-1, USP9X, PITPNC1, PHTF2, RBM45, PROM2, ILDR1, DDX39B,
COA4, COL9A3, CYB5R1, UBA6, MYORG, ZNF674-AS1, MIR657, LAMP2, ENSG00000276805, TRHDE, TSPAN3, AL122125.1, RILPL2, LINC01227, ENSG00000282996, ANXA4, MT-ND2, CDYL-AS1, HAPLN1, DDX20, CSMD3, CAMKMT, TBATA, BACE2, STXBP5-AS1,
SOAT1, ENSG00000259053, POLR1G, IL4I1, STON1-GTF2A1L, AC023043.4, MIR4515, EFCAB11, MIMS1, HCG25, AMBRA1, CNOT12, AC137932.3, RNU6-1236P, ENSG00000229853, WDR46, AL359636.2, TNS2, NDUFB7, STX16-NPEPL1, FRG1HP, ENSG00000258675, RUNDC1, LIG3, ENSG00000260624,
SULT6B1, CELF1, CYP11B1, ENSG00000245904, LOC124904403, PPP1R12A, TAF2, SREK1IP1, SEMA3F, ENSG00000248337, SMPD3, ENSG00000234784, MIS18BP1, DCAF11, TCTN3, TNIP3, SEPTIN9, GRAMD1A, TGFB2, RPS6KB2, TDRKH, ENSG00000229473, SLC50A1, ZNF654, ABCD4,
HMGB3P22, ITSN2, GTF3C1, E2F7, POLG-DT, AEN, CORO1C, SLC60A1, ENSG00000234323, ECI1, ZSCAN9, TMEM14B, SPATA7, ENSG00000279086, CDK1, ARFIP1, CCT4, SLCO2B1, PRPF31, TEX2, LOC101928450, ADORA1, LINC02280, AGK-DT, GLT8D2,
SERTAD2, PCGF2, PPCDC, GLS2, ENSG00000236617, SERPINB8, GBA1, TXNDC15, ZC3H3, PAFAH2, AMZ2P1, LY6S-AS1, ANKUB1, AC013726.1, MRPS21, ROBO3, TLNRD1, KCND1, DYNLT4, EML6, MNT, MMADHC, ENSG00000255568, RAB3GAP2, STX3,
BSCL2, ZNF516, NSMCE1, KIAA0586, IFT22, RPL13P14, ELF3, ASB8, ENSG00000215440, CUL2, ACOT13, ANK3, BANF1, IKBKG, RGL2, MLXIP, KANK2, ENOSF1, AC005332.4, MYEF2, PRICKLE1, PNPLA7, ANKRD1, ZNF598, HMG20A,
EMC4, UBE2Z, CFAP57, CCNK, TRMT11, AC027419.2, ENSG00000278050, MDP1, PRPF39-DT, CALCOCO2, C1orf35, AC009133.2, PLXDC1, ZNF768, MISO1, BMP7, REXO5, ZNF433-AS1, ZNF268, ENSG00000272772, CDADC1, ENSG00000229081, MIF4GD-DT, RABGAP1, SP140,
SPTBN2, POP5, HPS5, TRBV10-1, STK4-DT, NACA4P, ENSG00000217862, DLG5, PASK, ANKRD28, CLTA, SETMAR, UXS1, TEX36, AC079210.1, SPATS2, TBX6, SMARCE1, OTUD6B-AS1, CCDC146, CCDC191, SLC39A5, EEF1A1P23, DNAJC17, KRT18,
SGK1, LACTB2-AS1, AAR2, GCLC, ENSG00000233868, TOX-DT, ENSG00000234819, OCEL1, HDC, PLXNC1, RPL26P10, ENSG00000215158, ENSG00000261423, RNU7-14P, USP4, CROCCP2, TMEM233, IGHV1-24, ECT2, MTCL1, FBXL7, RNF20, PXN-AS1, CD101-AS1, POLR3E,
KLHL11, CMBL, DHX40, ZNF8, MIGA1, ZNF414, UGDH-AS1, ENSG00000215864, ENSG00000230310, PRPS1, ENSG00000215838, PLA2G6, CEACAM16-AS1, SNAP29, RNF14, ZNF56P, CCDC97, ENSG00000255517, PRKAR1B, ENSG00000255443, AC007540.1, AC098614.1, NCK1, PPRC1, DEPDC1B,
SMARCD1, MIR4654, S100A12, AL365295.1, CMTR2, ANAPC5, MLEC, ADCY5, HOXA11-AS, ENSG00000236352, AC025257.1, KRTCAP2, PHIP, NEK5, WASHC2C, PPP6R3, STAG1, CDK5RAP1, CREBZF, NSA2, HINT1, OTUD5, FAAP20, LINC00605, AFF4,
LINC01775, BRI3, PHOX2A, TBX18, ATXN2-AS, XAB2, ADGRL1, NSRP1, LOC124900372, SNX21, COX15, EDEM3, CADPS, ENSG00000224896, NUDT8, DHRS1, LINC01098, RXFP3, MYOCOS, CAMK1, MIR9-1HG, YPEL3, ATP8B3, AC108136.1, UTP4,
GALK2, TRD-AS1, RNU6-927P, MTR, MIR338, ENSG00000132832, ENSG00000237653, PUM2, PPM1L, AC027644.3, ATP6V1E1, PRELID2, DNM1L, ENSG00000242001, SNORD54, ESRRA, AP4M1, MSH5-SAPCD1, ENSG00000224467, KCTD14, BARX2, RTEL1-TNFRSF6B, CEP128, OSMR, DOCK2,
ASAH1, ARHGAP9, POLR3GL, LPIN3, FAF2, AC002470.1, AC005229.4, RUSC1, CSF2, CRX, BNC2-AS1, ZNF107, SEC22B, SNORD101, MDH1, CPSF7, B3GALT5, PLEKHA8, THOC5, SART3, LINC01767, RNU6-92P, UNC13A, RBMS3, NRDE2,
FLJ13224, PKP4-AS1, MPHOSPH10, INTS8, CADPS2, ENSG00000269590, OXA1L-DT, RPL37, LINC01992, ENSG00000224816, ERLIN1, MFAP3, FZD4-DT, PRANCR, ULK2, HSDL2, PSAT1, TESMIN, LINC02408, ZNF2, AL356488.2, BRAP, PEX14, RALBP1, DROSHA,
LOXL3, ENSG00000275198, PABPC4-AS1, MIR378E, ATP2B1-AS1, AC103724.3, ATXN2, CCDC51, PI3, METTL2A, MISFA, STRN, HIP1, PDXDC2P, RAB30-DT, KIAA0319L, CENPE, SRCAP, SNX5, LTN1, ATP5ME, PTPRG, PCNP, ZNF821, DNAJA3,
CHRNA4, RPL32P27, ENSG00000227540, ENSG00000266050, MIF4GD, HEXIM2, CHEK2, IRF2-DT, AC008443.4, ST3GAL2, RXRB, MITF, PDIA5, TMEM184A, H3C12, CDK5RAP2, DGKE, MCAM, NAIF1, ICE2, SHH, IGF2BP2, DPH7, PRKCH, CPLANE1,
ENSG00000187695, CRHBP, ENSG00000258457, ENSG00000244036, AC069234.5, ENSG00000272476, ENSG00000232044, OPN1LW, TMEM184C, MADD, ZNF778-DT, OGT, MGRN1, PSMD8, ENSG00000258469, WDR43, SENP7, ZNF787, LRRC49, SQOR, TIPRL, STYXL1, PSMD7-DT, ENSG00000253885, RBMXL1,
JAG1, NIPBL, PRR14, RPL13P11, ADH5, ENSG00000282870, ZHX1, SALL4P3, ENSG00000257512, CDC45, SLC16A5, SRSF7, COPB1, TTF2, FGFR1OP2, EFR3B, HHEX, ENSG00000184012, AFG3L1P, FLOT1, MIR5588, AC022634.2, HSPA1A, AC004908.2, TXNDC9,
SLC39A1, CENPBD1P, SNRNP27, RAD51-AS1, PSMG3-AS1, ZNF576, TSGA10, ZSCAN29, FBXO38, DDX23, RN7SL771P, ENSG00000270591, PARD6B, C1QBP, ADPRHL1, BCAR3, MYBBP1A, EML2, CLN5, HCG15, SGPP1, AC037450.1, COL23A1, AL157888.1, BAG6,
MKNK2, SAYSD1, TMEM150A, SLC25A32, IGLV3-22, DUX4L17, GUCY2C, NBPF1, DNAJC7, ESR1, MRFAP1L2, SMG1P5, COX16, TEP1, GALNT8, ANKFY1, ENSG00000225510, RBM19, NAV2, LIPA, ANKRD13A, BRIX1, PARN, UGDH, ENSG00000226570,
ZFAND3, TUBD1, ABCC3, AC011466.1, FANCL, AC133552.5, TMEM109-DT, DRAM2, DNAJB9, AC011511.3, CDKL2, CAPS2, ZNF16, MYH9-DT, GTF3C2, IRF2, PRPF19, ZNF518A, MRPL28, SHROOM4, LINC01484, DCTN5, AL137856.1, MYL12A, ZFAT,
APTX, CTTNBP2, ENSG00000249332, MIR4799, MYADM, XRCC6, ENSG00000226659, AOAH, PCBP1, NPHP3-AS1, PSMD3, METTL15, MIR548AW, GLYCTK, TMPRSS6, ENSG00000223745, RAB5IF, RFWD3, THBS3, BCAN-AS2, B4GALT7, WDR83OS, HDDC2, CENPB, NR2F2,
DIP2A, STMP1, TIGAR, PDE9A-AS1, GDF9, ISL2, CDKN1A, TTF1, SF3B4, PSMB1, FAM168A, TMEM64, ZFP14, AC064807.3, CD151, COQ5, OSGEP, BCL2L12, MDFI, NRG4, TBL3, HEMK2, FAR2, MYO1C, AC008572.1,
HLA-DPB1, ZNF574, ENSG00000272259, ENSG00000277830, NDRG1, AC004691.1, SRPK2, CCL26, ENSG00000227212, PRKDC, SLC12A9, NOL4L, ZNF580, RPS20P23, CENPC, RANGRF, SART1, ZNF585B, NFYC, COQ10B, RPTOR, PHYKPL, ERF, QNG1, CRKL,
SLC35D2, ENSG00000248161, RNASEK, EFCAB12, HNRNPA2B1, MRPL37, ZNF180, HAT1, MTCH1, LRRC71, ZNF717, UBA6-DT, ENSG00000219747, ZNF446, SORBS1, CHURC1, PUF60, FGGY, ZNF425, GRB2, ENSG00000228015, RAC3, GPR15LG, HIVEP3, WDR1,
LINC00640, RPGRIP1L, DCAKD, LOC124904154, ENSG00000257564, PPARG, ENSG00000258048, ENSG00000259678, PTER, MIR5707, ESM1, ENSG00000280607, COQ8B, PPL, AC126178.1, ZMAT3, XPO5, PITPNM1, WDFY2, FTSJ3, PRICKLE2-AS3, MAZ, WDR25, WDR77, PLCH1,
KRTAP5-11, AL663074.1, LMBRD2, KATNAL1, ENSG00000225358, MIR5093, UEVLD, GSTCD, PPIL2, NPAT, SBNO1-AS1, LINC00667, COL4A1, SPECC1L, NHLRC3, PRAME-AS, TRUB2, TESPA1, ENSG00000223884, ENSG00000267265, AP003068.1, ENSG00000251209, GIHCG, STT3A, HBP1,
ENSG00000227775, ENSG00000260007, AC009097.4, VPS33B-DT, UBE2B, RBBP5, POLA1, AC138932.5, HERC4, CYFIP2, ENSG00000233806, TANGO6, KDSR, CKAP2L, ZNF639, CHFR, CLIC1, CFAP58-DT, ENSG00000225511, VGLL3, ENSG00000280444, U2AF2, HYLS1, GDAP1, HMG20B,
AL109954.1, FXYD3, FAM219A, RPS6KL1, DICER1, MEIS2, ENSG00000267986, BTF3L4, ZNF653, SLC39A9, LOC124901619, PAFAH1B3, HMGCS2, CCDC7, ZNF138, MT-TN, ARHGAP8, ENSG00000271251, ENSG00000258790, C1QTNF9, GAB4, PACS1, TSTD1, ATP5F1B, CD24,
BABAM2, CYBRD1, ENSG00000273046, KRTAP5-5, SLC11A2, DMTF1, LINC01012, ENSG00000237008, ENSG00000272086, RARA, EMC8, ZFYVE27, ENSG00000258017, VPS33B, TYRO3, UBE2Q1, ENSG00000230295, PNPO, VARS1, BLOC1S3, NT5DC1, MSTO1, ZEB1, TYW5, SFI1,
SETD3, STX18, ENSG00000272967, SETD5, CRAMP1, ANO7, PEX5, DCUN1D3, RIPK1, PMS2P3, TAS2R1, ENSG00000271711, ACP1, SLC19A1, RDH12, ENSG00000218048, NUDT16-DT, ENSG00000258399, HINT2, ENSG00000235594, GOT2P7, TRIQK, PRDX5, ZNF282, TACO1,
NAMPT, ENSG00000282995, TROAP, ANKRD35, ENSG00000271380, LINC01843, SNRPB, AC105345.1, AC025048.1, PSMD5, EED, SOCS6, CDC42BPB, AC026202.2, LINC02331, ENSG00000235032, MT-TM, ABCF1, SLC75A1, LOC101928796, RPUSD3, BMS1, SCN7A, PARGP1, FYRD1,
AC093512.1, TRIM45, AC074032.1, ZNF182, METTL9, MED15, SLC7A9, ZRSR2, XKR9, METTL26, FOXA2, TEX48, ENSG00000264907, CFAP20, WDR27, ZSCAN32, FAM135A, TXNDC12, SSBP3P5, H1-10, RLIMP3, TMEM164, ENSG00000261604, SNRNP25, TMEM121,
GOLGA1, ABHD17C, MX2, CBY1P1, DOHH, ENSG00000272741, PAQR9, ENSG00000260123, B3GLCT, ENSG00000225813, CCNG2, MYL12-AS1, GALNT7-DT, ZNF277, ZNF638, ENSG00000283263, HNRNPA1, TPRN, POP1, AGPAT1, ACTB, CADM2, CLPX, HSPA2-AS1, DNAJA4,
HHATL, RN7SKP297, OR10J6P, CIDECP1, ENSG00000272888, CCDC90B, LYRM9, ATG2A, UBXN4, CRELD1, SACK1H, ZFP91, B3GAT3, ENSG00000273269, ANKZF1, ENSG00000224614, CLCC1, ENSG00000253266, ARSL, TPD52L2, SLC46A2, SRA1, SLC26A11, ARRDC4, ARHGEF28,
GRWD1, MS4A10, ITPRIPL1, TMEM267, PDE4C, CCDC136, Z99774.1, LLPH, THAP10, ENSG00000231304, ZNF589, GLB1L, ARSD, AC008764.6, YIPF5, PDIA4, KIAA0040, AL356361.2, ZNF791, FOXN3, AL109914.1, NDUFA8, RNF227, FTSJ1, DPF2,
ZNF33B, SNRPF-DT, PKHD1L1, VPS13B-DT, ENSG00000272524, AC008667.4, WWP1, EIF3G, DNAJC2, MUS81, SNRPA1-DT, GTF2H4, COG6, MOGAT2, EARS2, DHPS, RPSAP5, TTI2, UBR4, LHPP, PCNX3, VTI1B, ENSG00000236442, VMP1, TMEM220,
RAG2, ZC3H12D, ULK3, PPP1R2, ENSG00000243635, FKBP4, MARVELD1, TCP1, EXOC2, NAA40, ROM1, HBS1L, ARHGAP44, SLC41A2, AL137024.1, DCP2, KTI12, MGME1, BCL2L2, CHURC1-FNTB, OXSR1, ENSG00000279584, ACOT7, YTHDF2, DR1,
ENSG00000275646, TAF3, CEP76, PAIP2, PEBP4, OLMALINC, SLC6A14, PMEL, RPL36P1, SCFD1, CLSTN3, ANKHD1-EIF4EBP3, JPX, SLC25A51, ENSG00000255838, VPS37D, ZNF3, ENSG00000236677, HCFC1, MIEF1, ZNF670-ZNF695, RPL22L1, PRKAG2, AC016738.1, CCDC61,
GPC1, SERINC5, CPSF4, UGGT1, ENSG00000257818, GOLGA3, ENSG00000258595, EFCAB10, HDAC8, CYTH1, AMBP, ZSCAN12, COX11, HIPK1, ZNF705A, ENSG00000228393, EIF2AK3, ENSG00000277072, CCDC57, SMBD1P, ATG13, TASOR2, ZNF528-AS1, RPL35, YAF2,
G3BP1, LENG9, MAU2, PIGO-AS1, AC048341.2, TRMT10A, AC018653.1, ENSG00000271980, AC079793.1, SAMTOR, DLGAP5, LAMC1, RNPS1, ENSG00000258748, UACA, MPPE1, KIAA0753, SLC6A6, DPH1, ZRANB3, RAD18, NFE2L2, NIF3L1, KDM5A, SLC39A12-AS1,
RN7SKP11, ENSG00000279649, MSLN, AL162391.1, SRGAP3, PGR, UBA1, BAZ1A, EXOSC2, AC008115.1, RN7SKP290, OCIAD1, LOC105369147, ARID5A, DELE1, PIGC, RNASEK-C17orf49, TCAM1P, H1-4, TINF2, ATP6V1A, RIN1, PTGES3, CA5B, RIC3,
COPB2-DT, NFKBIZ, COPS7B, SEC24C, SCNN1A, BTBD3, LOC124900637, ENSG00000146147, AVL9, ZNF8-ERVK3-1, SNRNP200, VCP, ENSG00000278193, POLR1E, ENSG00000274721, ECPAS, NDUFV3, MTCO3P12, C17orf67, ENSG00000241456, AC008738.1, RSAD1, HARS1, NME1-NME2, LPXN,
RPS27, ENSG00000267191, SFSWAP, NDUFB6, ZNF767P, PGBD4, ZNF594-DT, ENSG00000260219, INF2, RFC2, RGS22, ATG9A, AHSA1, ENSG00000227028, UBE3B, TTC23L-AS1, BCAS2, TSC1, TRIDDENT, VAMP7, PRPF40A, NEDD8, IGSF3, AOC1, AL360157.1,
REXO4, AOPEP, ENSG00000243347, DCLRE1B, KLF15, TEX14, CECR2, ENSG00000251537, ZNF84, FLJ38576, KCNG3, SSBP1, NAA16, C2orf68, TWSG1-DT, SH2D5, GNS, DACT1, CCDC28A-AS1, CASP7, MTFR1, LYSMD2, GNPNAT1, ENSG00000181135, ZNF449,
GEMIN6, ZNF181, ENSG00000233836, EIF3H, PXT1, CD99P1, TBX4, PPP1R18, PSMC1, ARIH1, ENSG00000228144, EIF4B, ENSG00000279229, STARD3, SAE1, PROCA1, ENSG00000276685, LOC105274304, ENSG00000271362, AC108134.3, RAP1B, KIAA1958, SLC39A4, N4BP1, YY1AP1,
MTSS1, MIR3124, AHCYL1, WDR47, MIR5100, FLT4, GNAI3, JDP2, LINC00513, RAB8A, LOC101929609, TRIP12, TRBV4-1, SNX17, SLC38A6, TRPM4, WDR73, FTLP20, ENTPD1-AS1, GARIN2, AC069185.1, COMMD6, BASP1, ALDH4A1, ELK4,
CTBP2, ATP8B1-AS1, FAM161A, KTN1-AS1, TMEM167A, COX7A2, ARHGAP4, LOC644269, ENSG00000234629, ENSG00000280987, PTRH1, TRIP10, THG1L, CSTF1, PTPN11, SUV39H1, CD63, USP53, ENSG00000229875, AC128687.2, ENSG00000261242, HIF1AN, CARD8, MARK4, POLR2M,
GTF2A1, SPOP, ECI2, TREX1, ARID1B, RBM14, PCGF3-AS1, AC090970.2, SHTN1, L3HYPDH, COX6B1P6, CHMP7, VPS26C, AQP4, MAN1A2, SMARCC2, NUTM1, ARPP19, ENSG00000219928, RBM27-POU4F3, WDR24, KIF13A, DOCK10, C3P1, RARRES2P10,
ENSG00000236555, TRAM1, ENSG00000228624, KIAA2013P1, CCN5, CCDC71L, CENPP, OSBPL10-AS1, ENSG00000255726, HDDC3, AC096734.1, ENSG00000166848, EAF1, CGN, ENSG00000277269, PSMA5, AL354919.2, TOR1B, SETD9, RB1-DT, FSD1L, MYO18B, CTNS, UBTF, KNOP1,
C12orf42, RIDA, DUOX2, NCSTN, NPHP3, AC233702.9, DDX31, GSPT1, BMS1P4, ARPC4, AC005304.1, HCG27, AL645608.8, USP20, AP001160.3, PRKRIP1, PABPC1, DRD1, GML, RNF111, GSK3A, SF3B6, AL132712.1, HNRNPD, CACNA1A,
NEBL, YME1L1, ESYT1, ANKRD31, ENSG00000262583, STRA6, ENSG00000272853, ACAD10, GTF3C5, RNA5SP21, RASAL2-AS1, ARHGEF33, ATM, GTSE1, PRRC2A, ISY1, POLG2, DGKA, PHOSPHO2, TMPOP2, TNFAIP1, RPL36AP46, USHBP1, DHODH, ST6GALNAC4,
ENSG00000231827, AHCYP7, PPME1, ZDHHC6, AC012555.2, NAGPA-AS1, LTAP1, LOC124905119, NAT10, AC009088.2, QPCT, ENSG00000259943, SLC27A2, SENP1, AC008667.3, DHCR24, WIPI2, ENSG00000267002, ANAPC13, PPP3CB-AS1, C19orf33, NOP2, EIF2S1, AKIRIN2, PSMF1,
IRF3, WASHC5, ENSG00000223498, CETN3-AS1, SPG21, STEAP3, VIRMA, FIS1, DNAH9, AC008663.1, VDAC1, RNU6-9, NLK, ITGA2, EFNA4, SPICE1, VPS9D1, ZNF597, SETDB1, PPP1R12B, RPS29, SLC4A11, PLEKHN1, POLR3G, ENSG00000265451,
VTA1, PLEKHB1, ENSG00000215447, PSMA6, C2CD5, LLGL2, GSE1, ENSG00000224565, LHFPL3, ENSG00000279879, LINC01547, ENSG00000236763, GPI, NARS1, BBS1, UBALD1, ZFP36L1, ZNF384, LIN52, IGF1, ENSG00000220804, MT-TT, AC246785.3, ANXA5, BOD1L1,
TMOD3, ZNF219, UTP18, PNMA1, HM13, APPL2, LIAS, GFM2, HSPA8, SKOR1, ERICH6B, MIR4505, ENSG00000214200, TRAK1, CCNL1, OR6V1, CPAP, GPHRB, AC010761.6, FOXK2, H2BC5, INVS, GABBR1, MAIP1, PRDM1,
EIF3D, MIR548A3, HEBP1, NDUFAB1, RIOX2, CYP2E1, MIR3928, ENSG00000245281, LOC100421173, RRP15, AL592295.4, BLZF1, ZNF543, AC100835.1, RAD54B, CFAP46, AC008121.3, GFUS, ANAPC7, ANKRD34C-AS1, LONP2, EHF, TRIM59-IFT80, SOX9-AS1, ZNF609,
RNU5F-1, BCAR4, AL592494.2, GRIFIN, PAF1, EIF2B4, SFRP4, TUFM, GPR160, RHOBTB3, DDX5, DPP3, TIPIN, ENSA, EIF2AK1P1, CLCN4, MRPL43, ENSG00000228050, UPP1, LOC105373888, LINC02517, CYP4F11, WDR62, CCNT1, SEPTIN2,
AC008731.1, ENSG00000203546, FAM219B, RDH10-AS1, INTS9, SNRPC, MSANTD3, SPART, RAB18, ENSG00000183586, CORO7-PAM16, GADD45GIP1, ENSG00000250666, CDYL, PTCH1, BUD13, DOCK11, IRX2, FBLN7, NBPF25P, LRRFIP1, NOCT, SRGAP1, MAPK8IP1, TMEM37,
SCAMP2, MRPL22, SELENOH, BARHL1, CCDC9, TXNL1, USP8, RPL3P11, TPR, VRTN, CFP, FAM111B, DPY19L3, ARHGAP5, ERICH6-AS1, ENSG00000270177, PSMC4, WDR72, TSC22D4, AC008632.1, DNAJC25-GNG10, MIR1538, AC087749.2, ENSG00000250900, ENSG00000223599,
SLC18B1, STKLD1, PLOD2, SLC37A1, CDC20, DLX1, LIX1L-AS1, AL672277.1, TNFRSF10C, DCTN1, CLEC2D, ITGB1, ANK2, CENATAC, KDM4D, GTF2A1-AS1, KLKB1, SNORA57, ENSG00000260572, AL583839.1, LINC01567, CAPN14, SFT2D2, ZNF44, PRPF6,
RBM47, FSIP1, RSPO2, GGA1, ARPC5L, CCR5AS, EML3, EIF2AK1, TEN1, GATAD2B, CRY2, ENSG00000239926, SRPK1, CEP192P1, C5orf22, HSCB, ZFP37, AC023790.2, LCE3D, ZC3HC1, AP000769.2, TRBV7-1, GET4, DBF4, RABEP1,
AOX1, TIMM8A, LMTK1, RF02164, LINC00326, FSIP2, MTHFSD, ENSG00000230993, XRRA1, ENSG00000279140, CUL9, ENSG00000242737, CHMP2A, CRB3, AC091588.2, MAST4, ATP5PB, TNFSF11, PIP4P1, RNF187, ZFAND3-DT, ENSG00000258957, LOC124900277, HSF2BP, MLXIPL,
ENSG00000263017, COL6A4P1, ENSG00000224505, PCTP, NCOR1, IGF1R, CIITA, MTOR, VPS13A, ADGRF3, TMEM39B, HMGB1, ENSG00000261611, SLTM, ENSG00000261485, AC016257.1, ENSG00000280277, STK17B, ZNF385A, ADPRH, RIGI, FAM32A, DYNC1LI1, SKIL, HERC5,
ENSG00000223398, SLAIN2, RUBCNL, EEFSEC, ENSG00000235581, RTKN2, NAA35, MPLKIP, ENSG00000244879, BCL2L2-PABPN1, ENSG00000257599, B4GALT6, SNX11, RACK1, MED29, CDK13, LINC00239, IFT140, RNU6-813P, LRRC63, PIP5K1A, VPS13C, ZFP62, DNAH14, RO60,
RNASE11-AS1, AC069213.1, DPP9, CSNK1D, PHLDB3, THADA, LYRM1, MAP2K2, DHCR7, NR1H2, ID1, MT1JP, NUP35, LYPD2, RYR3, PSMA4, ITGAL, CSTPP1, GSG1L, JARID2, UBAC2-AS1, MIR3065, NGRNP4, INTS12, KLHL22

Factor: SPDEF (SAM pointed domain containing ETS transcription factor)
